SLC2A6 (Homo sapiens): relations recorded in curated interaction databases

SLC2A6 interacts with CHRM5 (IntAct/BioGRID) [PMID 28298427]; DKK1 (HPRD) [PMID 12050670]; LACRT (IntAct/BioGRID) [PMID 28514442, 33961781]; MAX (BIND) [PMID 12808131]; SCGB1D1 (IntAct/BioGRID) [PMID 28514442]; SCGB2A1 (IntAct/BioGRID) [PMID 28514442, 33961781]; TAF1 (BIND) [PMID 12808131]; TMEM14B (IntAct/BioGRID) [PMID 32296183]; TRIM67 (BioGRID) [PMID 36215168].